Organism: Saccharomyces cerevisiae S288C
Source: Alliance of Genome Resources disease annotations
Evidence codes: IEA electronic annotation

Associated genes (6):
- ADE3 (trifunctional formate-tetrahydrofolate ligase/methenyltetrahydrofolate cyclohydrolase/methylenetetrahydrofolate dehydrogenase ADE3): implicated via orthology, IEA based on MTHFD1 (Hsa), MTHFD1L (Hsa); IEA based on MTHFD1 (Hsa), Mthfd1l (Mmu)
- CYS4 (cystathionine beta-synthase CYS4): implicated via orthology, IEA based on CBS (Hsa)
- MET12 (methylenetetrahydrofolate reductase (NAD(P)H) MET12): implicated via orthology, IEA based on Mthfr (Mmu); IEA based on MTHFR (Hsa)
- MET13 (methylenetetrahydrofolate reductase (NAD(P)H) MET13): implicated via orthology, IEA based on Mthfr (Mmu); IEA based on MTHFR (Hsa)
- MHT1 (S-adenosylmethionine-homocysteine S-methyltransferase MHT1): implicated via orthology, IEA based on MTR (Hsa)
- MIS1 (trifunctional formate-tetrahydrofolate ligase/methenyltetrahydrofolate cyclohydrolase/methylenetetrahydrofolate dehydrogenase MIS1): implicated via orthology, IEA based on MTHFD1 (Hsa), Mthfd1l (Mmu); IEA based on MTHFD1 (Hsa), MTHFD1L (Hsa)

Further genes annotated to more specific terms (6):
ARP4, ARP7, HNM1, NPL6, VPS73, VVS1

Disease: neural tube defect
A physical disorder characterized by incomplete closure of the neural tube.
Identifier: DOID:0080074
Synonyms: Acrania; acranias; craniorachischises; Craniorachischisis; developmental neural tube defects; Diastematomyelia
Parent terms: is a physical disorder; is a Nervous System Malformations
Child terms with annotated genes: myelomeningocele (2); anencephaly (1); spina bifida (10)
